Compounds and their targets, Probes & Drugs
Organism: Homo sapiens

selgantolimod: TLR8 (agonist; biochemical pActivity 5.48)
CL075: TLR8 (agonist; biochemical pActivity 5.88; cellular pActivity 5.99); TLR7 (biochemical pActivity 4.75; cellular pActivity 5.26)
selgantolimod: TLR8 (agonist; biochemical pActivity 6.66; cellular pActivity 6.66; drug target)
Telratolimod: TLR8 (agonist; drug target); TLR7 (agonist)
compound 15 [PMID: 35450354]: TLR8 (antagonist; biochemical pActivity 8.7)
TLR7/8 agonist 1: TLR8 (biochemical pActivity 6.66; cellular pActivity 6.49); TLR7 (biochemical pActivity 9.0; cellular pActivity 7.43)
TLR7/8 antagonist 2: TLR8 (biochemical pActivity 8.33; cellular pActivity 10.3); TLR7 (cellular pActivity 8.05)
CU-CPT9b: TLR8 (biochemical pActivity 8.41; cellular pActivity 8.41)
BMS905: TLR8 (biochemical pActivity 8.44; cellular pActivity 8.49); TLR9 (biochemical pActivity 6.11; cellular pActivity 6.36); TLR7 (biochemical pActivity 9.0; cellular pActivity 9.07)
PD242461: TLR8 (biochemical pActivity 8.7; cellular pActivity 5.44); TLR7 (cellular pActivity 5.77)
CU-CPT-9a: TLR8 (biochemical pActivity 9.3; cellular pActivity 9.3)
PD064720: TLR8 (cellular pActivity 4.24); TLR7 (cellular pActivity 6.68)
TLR7/8 agonist 6: TLR8 (cellular pActivity 5.27); TLR7 (cellular pActivity 6.75)
SMU-L11: TLR8 (cellular pActivity 5.31); TLR7 (biochemical pActivity 7.33; cellular pActivity 7.62)
CU-115: TLR8 (cellular pActivity 5.98)
TLR8 antagonist-1: TLR8 (cellular pActivity 6.24)
TLR7 agonist 3: TLR8 (cellular pActivity 7.0); TLR7 (biochemical pActivity 8.07; cellular pActivity 7.54)
TLR7/8 agonist 8: TLR8 (cellular pActivity 7.92); TLR7 (cellular pActivity 7.57)
CU-CPT-8m: TLR8 (inhibitor; biochemical pActivity 6.92; cellular pActivity 6.92)
agatolimod: TLR9 (agonist)
agatolimod: TLR9 (agonist; drug target)
MHV-370: TLR9 (biochemical pActivity 5.92; cellular pActivity 6.0); TLR8 (biochemical pActivity 7.13; cellular pActivity 7.17); TLR7 (biochemical pActivity 8.15; cellular pActivity 8.4)
NSC697923: TLR9 (cellular pActivity 5.32); UBE2N (inhibitor; covalent)
CHEMBL3357070: TLR9 (cellular pActivity 7.89)
CPG-52364: TLR9 (cellular pActivity 8.34)
VIOMYCIN: TLYA (inhibitor)
Capreomycin: TLYA (inhibitor)
Roluperidone: TMEM97 (antagonist; biochemical pActivity 8.09); HTR1A (biochemical pActivity 8.12); HTR2A (antagonist; biochemical pActivity 8.12)
BI_5026: TMEM97 (biochemical pActivity 5.14); SLC6A3 (biochemical pActivity 5.37)
N-Methyltyramine: TMEM97 (biochemical pActivity 5.18); SIGMAR1 (biochemical pActivity 4.91)
IPP/CNRS-A019: TMEM97 (biochemical pActivity 5.28); DHODH (biochemical pActivity 5.92)
BAY-693: TMEM97 (biochemical pActivity 5.31); SIGMAR1 (biochemical pActivity 5.62); MAPK7 (biochemical pActivity 5.19; cellular pActivity 4.96)
BAY-974: TMEM97 (biochemical pActivity 5.35); GABRA1 (biochemical pActivity 7.68)
PD242116: TMEM97 (biochemical pActivity 5.68); SIGMAR1 (biochemical pActivity 8.1)
PD243053: TMEM97 (biochemical pActivity 5.85; cellular pActivity 5.85); SIGMAR1 (biochemical pActivity 8.44; cellular pActivity 8.44)
BAY-386: TMEM97 (biochemical pActivity 5.92); CNR1 (biochemical pActivity 4.97); F2R (antagonist; biochemical pActivity 7.25; cellular pActivity 8.0)
MRS4738: TMEM97 (biochemical pActivity 6.17); P2RY14 (antagonist; biochemical pActivity 8.51; cellular pActivity 8.37)
BI_9446: TMEM97 (biochemical pActivity 6.25)
PMID30185082-Compound-57: TMEM97 (biochemical pActivity 6.44); SIGMAR1 (biochemical pActivity 9.02)
PD243531: TMEM97 (biochemical pActivity 6.44; cellular pActivity 6.44); SIGMAR1 (biochemical pActivity 8.37; cellular pActivity 8.37)
